Gene list: MP_ABNORMAL_MEDIAL_GANGLIONIC_EMINENCE_MORPHOLOGY
Species: Mus musculus
Database: MSigDB 2026.2.Mm, Mammalian Phenotype Ontology
Description: any structural anomaly of a distinct elevation of a transient proliferating cell mass of the fetal subventricular zone; this mass contributes most of its cells to the neocortex; however, hippocampal neurons, thalamus, septum and olfactory bulb neurons are also partly derived from the MGE
Exact source: MP:0004276

Members (8):
- Arid1b (AT-rich interaction domain 1B)
- Hhex (hematopoietically expressed homeobox)
- Id4 (inhibitor of DNA binding 4)
- Ift88 (intraflagellar transport 88)
- Nosip (nitric oxide synthase interacting protein)
- Pibf1 (progesterone immunomodulatory binding factor 1)
- Prdm15 (PR domain containing 15)
- Wdfy3 (WD repeat and FYVE domain containing 3)
